microRNA set: GO0008233 peptidase activity
Species: Homo sapiens
Database: miEAA, miRWalk GO mature

microRNAs (66):
- hsa-miR-196a-5p
- hsa-miR-331-3p
- hsa-miR-138-5p
- hsa-miR-200c-3p
- hsa-miR-92b-3p
- hsa-miR-744-5p
- hsa-miR-125b-5p
- hsa-miR-141-3p
- hsa-miR-149-5p
- hsa-miR-30c-5p
- hsa-miR-877-5p
- hsa-miR-34a-5p
- hsa-miR-769-5p
- hsa-let-7e-5p
- hsa-miR-93-3p
- hsa-let-7d-3p
- hsa-miR-221-3p
- hsa-miR-101-3p
- hsa-miR-92a-3p
- hsa-miR-128-3p
- hsa-miR-222-3p
- hsa-miR-155-5p
- hsa-let-7b-5p
- hsa-miR-192-5p
- hsa-miR-497-5p
- hsa-miR-204-5p
- hsa-miR-30d-5p
- hsa-miR-1226-3p
- hsa-miR-200a-3p
- hsa-miR-103a-3p
- hsa-miR-183-5p
- hsa-miR-26b-5p
- hsa-let-7a-5p
- hsa-miR-30a-5p
- hsa-miR-215-5p
- hsa-miR-671-5p
- hsa-miR-24-3p
- hsa-miR-200b-3p
- hsa-miR-22-3p
- hsa-miR-7-5p
- hsa-miR-148b-3p
- hsa-miR-615-3p
- hsa-miR-16-5p
- hsa-miR-375-3p
- hsa-miR-193b-3p
- hsa-miR-484
- hsa-miR-133a-3p
- hsa-miR-27a-3p
- hsa-miR-642a-5p
- hsa-miR-1229-3p
- hsa-miR-30c-2-3p
- hsa-miR-1-3p
- hsa-miR-27b-3p
- hsa-let-7c-5p
- hsa-miR-29b-3p
- hsa-miR-454-5p
- hsa-miR-124-3p
- hsa-miR-429
- hsa-miR-877-3p
- hsa-miR-125a-5p
- hsa-miR-505-5p
- hsa-miR-21-5p
- hsa-miR-320a-3p
- hsa-miR-197-3p
- hsa-miR-335-5p
- hsa-miR-98-5p
